Organism: Homo sapiens
Source: Human Phenotype Ontology gene annotations

Genes with this phenotype in their diseases (5):
- BCL2 (BCL2 apoptosis regulator): Follicular lymphoma (ORPHA:545, very rare)
- IGH (immunoglobulin heavy locus): Follicular lymphoma (ORPHA:545, very rare)
- KIF1B (kinesin family member 1B): neuroblastoma, susceptibility to, 1 (OMIM:256700)
- BCL6 (BCL6 transcription repressor): Follicular lymphoma (ORPHA:545, very rare)
- HLA-DRB1 (major histocompatibility complex, class II, DR beta 1): Follicular lymphoma (ORPHA:545, very rare)

Phenotype: Mediastinal mass
A mass in the mediastinum seen on chest imaging is defined as an opacity greater than 3 cm in diameter (without regard to contour, border, or density characteristics).
Identifier: HP:0033823
Parent terms: is a Mass on thoracic imaging
